microRNA set: NONMMUG008477
Species: Mus musculus
Database: miEAA, NPInter mature

microRNAs (5):
mmu-miR-491-5p, mmu-miR-760-3p, mmu-miR-187-3p, mmu-miR-7003-5p, mmu-miR-448-3p
